Compound: PRAVASTATIN SODIUM
Species: Homo sapiens
Database: DSigDB
Evidence: text mining of abstracts

Genes named with it (41):
- HBB (hemoglobin subunit beta): PMID 21714932, 20186101, 21350303, 24328357, 22240263
- HMOX1 (heme oxygenase 1): PMID 20690980, 24623738, 24503248, 24801208, 23972718, 20368269
- FLT1 (fms related receptor tyrosine kinase 1): PMID 24287098, 23749761, 24412113, 22083058, 22446996, 24503248
- PNPLA3 (patatin like domain 3, 1-acylglycerol-3-phosphate O-acyltransferase): PMID 20702974, 20608995, 23863812, 23466100, 21889144, 21478743
- KIF6 (kinesin family member 6): PMID 20215968, 20403483, 20403483, 20854963, 23585310, 23585310
- VEGFA (vascular endothelial growth factor A): PMID 21859968, 21643812, 22446996, 19903864, 21048973, 23460290
- ENG (endoglin): PMID 21187414, 23749761, 24349621, 24503248, 23972718, 22888169
- NFKBIL1 (NFKB inhibitor like 1): PMID 21626779, 22114872, 21063755, 22638872, 22174437, 22174437
- IRF6 (interferon regulatory factor 6): PMID 23996774, 20086063, 23747588, 20158569, 23368428, 22939729
- IL10 (interleukin 10): PMID 21757655, 21757655, 22101166, 21383674, 21440087, 20676966
- CBL (Cbl proto-oncogene): PMID 20670683, 19225884, 24510055, 21521932, 21501227
- TNF (tumor necrosis factor): PMID 20501378, 20501378, 23402845, 23934445, 23934445, 20226696
- ABCC2 (ATP binding cassette subfamily C member 2): PMID 21660137, 21660137, 21063755, 23926287, 23926287, 23612356
- PCSK9 (proprotein convertase subtilisin/kexin type 9): PMID 23433768, 23433768, 23300213, 25042549, 25042549
- MAPK3 (mitogen-activated protein kinase 3): PMID 21622832, 20151195, 23352311, 24846270, 22886408, 22936985
- ALB (albumin): PMID 21641365, 21918593, 22529488, 23212806, 21833465, 23613095
- SLC7A1 (solute carrier family 7 member 1): PMID 20060696, 22771764, 23460290, 20151195, 20705918, 24705256
- F9 (coagulation factor IX): PMID 20032290, 21136018, 20628008, 24041741, 23613095
- CASP3 (caspase 3): PMID 22343498, 22790389, 21737796, 20368269, 24846270, 22936985
- SLCO1A2 (solute carrier organic anion transporter family member 1A2): PMID 23926287, 23082789, 22216116, 24613363, 21092521, 20686826
- HSD11B1 (hydroxysteroid 11-beta dehydrogenase 1): PMID 25043542, 25043545, 25043544, 20005516, 21851379, 20816118
- HMGCR (3-hydroxy-3-methylglutaryl-CoA reductase): PMID 19923996, 23166513, 21130454, 21977987, 22204857
- CYGB (cytoglobin): PMID 21349922, 23112426, 21832990, 23648783, 22687473, 22356292
- DDR2 (discoidin domain receptor tyrosine kinase 2): PMID 21613990, 23907716, 21506623, 22117815, 22886408, 24602259
- ACE (angiotensin I converting enzyme): PMID 21266204, 21506623, 21620829, 20933519, 20810539
- ZMPSTE24 (zinc metallopeptidase STE24): PMID 21326826, 21326826, 23846499, 23846499, 23969228, 23969228
- AGT (angiotensinogen): PMID 20010434, 21048973, 21620829, 21478743, 20933519
- EDN1 (endothelin 1): PMID 20659229, 20659229, 21478744, 21532183, 21532183, 21999923
- MMP9 (matrix metallopeptidase 9): PMID 22684544, 20226696, 21448567, 23368428, 22814256, 21999923
- LEP (leptin): PMID 22101166, 21643812, 21048973, 21889144, 21478743, 20507274
- CYP2C8 (cytochrome P450 family 2 subfamily C member 8): PMID 22687473, 21630612, 20178046, 20699675, 21820929, 21844990
- IL6 (interleukin 6): PMID 21757655, 23414490, 23414490, 19801149, 20670683, 21440087
- ABCA1 (ATP binding cassette subfamily A member 1): PMID 21762915, 21622832, 22101166, 23934445, 24854628, 24854628
- INS (insulin): PMID 24963494, 24995342, 20393152, 20869410, 22729114, 24412113
- CDT1 (chromatin licensing and DNA replication factor 1): PMID 22293118, 21448309, 21349922, 23112426, 23112426, 20933082
- ATP8A2 (ATPase phospholipid transporting 8A2): PMID 22934084, 21624221, 24260365, 22345687, 22668787, 22152282
- CYREN (cell cycle regulator of NHEJ): PMID 21233474, 24174588, 21422166, 20837967, 21622832
- HLP (hyperkeratosis lenticularis perstans): PMID 23112426, 20103024, 21832990, 23529734, 20933082, 23381882
- CYP2B6 (cytochrome P450 family 2 subfamily B member 6): PMID 23737252, 21349922, 21144838, 23744742, 22687473, 20551241
- PLA2G7 (phospholipase A2 group VII): PMID 21262507, 21262507, 20005516, 20005516, 24152981, 24152981
- SLCO2B1 (solute carrier organic anion transporter family member 2B1): PMID 21520088, 20686826, 21063102, 21780830, 23190519
